# gga-miR-6555-5p

Organism: Gallus gallus
Source: miRDB v6.0
Method: targets predicted by MirTarget, scored from 50 to 100; a score above 80 is most likely real

Predicted targets, score 80 to 90 (60):
- LOC427933 (sulfotransferase 6B1-like)
- FBXO4 (F-box protein 4)
- CALCOCO2 (calcium binding and coiled-coil domain 2)
- LMO7 (LIM domain 7)
- SCML4 (Scm polycomb group protein like 4)
- SORBS2 (sorbin and SH3 domain containing 2)
- SEPTIN2 (septin 2)
- FZD1 (frizzled class receptor 1)
- EPN2 (epsin 2)
- TCF12 (transcription factor 12)
- GPR149 (G protein-coupled receptor 149)
- FGD4 (FYVE, RhoGEF and PH domain containing 4)
- PSEN2 (presenilin 2)
- TFCP2L1 (transcription factor CP2 like 1)
- LOC420992 (uncharacterized LOC420992)
- IDS (iduronate 2-sulfatase)
- WDR86 (WD repeat domain 86)
- AKAP7 (A-kinase anchoring protein 7)
- THRB (thyroid hormone receptor beta)
- MYO3B (myosin IIIB)
- LARS (leucyl-tRNA synthetase)
- TAF4 (TATA-box binding protein associated factor 4)
- FAM132A (family with sequence similarity 132 member A)
- VAT1 (vesicle amine transport 1)
- LPIN2 (lipin 2)
- RNF111 (ring finger protein 111)
- DPEP2 (dipeptidase 2)
- KCNA2 (potassium voltage-gated channel subfamily A member 2)
- APBB2 (amyloid beta precursor protein binding family B member 2)
- USH1G (USH1 protein network component sans)
- SYP (synaptophysin)
- RUVBL1 (RuvB like AAA ATPase 1)
- NUCB2 (nucleobindin 2)
- LOC421415 (uncharacterized LOC421415)
- VPS37B (VPS37B subunit of ESCRT-I)
- ACER3 (alkaline ceramidase 3)
- IL6ST (interleukin 6 signal transducer)
- PLCXD2 (phosphatidylinositol specific phospholipase C X domain containing 2)
- KCTD5 (potassium channel tetramerization domain containing 5)
- STEAP2 (STEAP2 metalloreductase)
- LTN1 (listerin E3 ubiquitin protein ligase 1)
- ADAM12 (ADAM metallopeptidase domain 12)
- PLCB4 (phospholipase C beta 4)
- RAB8B (RAB8B, member RAS oncogene family)
- ERRFI1 (ERBB receptor feedback inhibitor 1)
- MAP2 (microtubule associated protein 2)
- PRSS35 (protease, serine 35)
- SLC9A2 (solute carrier family 9 member A2)
- ZNF654 (zinc finger protein 654)
- CDYL (chromodomain Y-like)
- LOC107055444 (activated RNA polymerase II transcriptional coactivator p15-like)
- UBN2 (ubinuclein 2)
- DCAF10 (DDB1 and CUL4 associated factor 10)
- ABHD2 (abhydrolase domain containing 2)
- HCFC2 (host cell factor C2)
- CYBRD1 (cytochrome b reductase 1)
- CNTN5 (contactin 5)
- NMNAT1 (nicotinamide nucleotide adenylyltransferase 1)
- SYK (spleen associated tyrosine kinase)
- MOCOS (molybdenum cofactor sulfurase)

Predicted targets, score 90 to 100 (25):
- COL12A1 (collagen type XII alpha 1 chain)
- CPEB2 (cytoplasmic polyadenylation element binding protein 2)
- SLC9A3 (solute carrier family 9 member A3)
- ALKAL2 (ALK and LTK ligand 2)
- APLP2 (amyloid beta precursor like protein 2)
- KLF3 (Kruppel-like factor 3 (basic))
- TSC22D2 (TSC22 domain family member 2)
- NOL4L (nucleolar protein 4 like)
- RAB21 (RAB21, member RAS oncogene family)
- MARCHF3 (membrane associated ring-CH-type finger 3)
- MFAP3L (microfibrillar associated protein 3 like)
- AGFG1 (ArfGAP with FG repeats 1)
- MYBPC3 (myosin binding protein C3)
- CDH18 (cadherin 18)
- FBXL4 (F-box and leucine rich repeat protein 4)
- FBXL17 (F-box and leucine rich repeat protein 17)
- R3HDM1 (R3H domain containing 1)
- PRPF4 (pre-mRNA processing factor 4)
- GAREM1 (GRB2 associated regulator of MAPK1 subtype 1)
- FIGN (fidgetin, microtubule severing factor)
- RAB11FIP2 (RAB11 family interacting protein 2)
- EPC2 (enhancer of polycomb homolog 2)
- ZFPM2 (zinc finger protein, FOG family member 2)
- FRZB (frizzled related protein)
- INO80D (INO80 complex subunit D)

Transcript models since retired from RefSeq, score 80 or more (89):
XM_003642468, XM_003642612, XM_004935980, XM_004935981, XM_004935987, XM_004936092, XM_004936093, XM_004936094, XM_004936095, XM_004936096, XM_004936099, XM_004936106, XM_004940221, XM_004940409, XM_004945280, XM_004945282, XM_004947173, XM_004949075, XM_004949076, XM_015277097, XM_015277863, XM_015278746, XM_015278767, XM_015278958, XM_015279875,
XM_015279889, XM_015281323, XM_015281325, XM_015281326, XM_015281968, XM_015283483, XM_015283485, XM_015283815, XM_015283817, XM_015284687, XM_015284688, XM_015284689, XM_015284690, XM_015284730, XM_015285386, XM_015285456, XM_015285457, XM_015285458, XM_015285459, XM_015285570, XM_015285571, XM_015285572, XM_015285573, XM_015285574, XM_015285575,
XM_015285576, XM_015285577, XM_015285578, XM_015285579, XM_015285580, XM_015285581, XM_015285582, XM_015285583, XM_015285584, XM_015285585, XM_015285587, XM_015285588, XM_015285589, XM_015285591, XM_015285595, XM_015285597, XM_015285598, XM_015285599, XM_015286512, XM_015286513, XM_015286975, XM_015287771, XM_015289677, XM_015289678, XM_015289679,
XM_015289907, XM_015289911, XM_015291646, XM_015291648, XM_015291732, XM_015292752, XM_015292954, XM_015294188, XM_015296595, XM_015297001, XM_015297817, XM_417583, XM_420577, XM_422137
